Gene set: nucleus (part 3 of 3)
Species: Homo sapiens
Database: Harmonizome dataset LOCATE Predicted Protein Localization Annotations
Description: A membrane-bounded organelle of eukaryotic cells in which chromosomes are housed and replicated. In most cells, the nucleus contains all of the cell's chromosomes except the organellar chromosomes, and is the site of RNA synthesis and processing. In some species, or in specialized cell types, RNA metabolism or DNA replication may be absent. (Gene Ontology, GO_0005634)
Link: http://locate.imb.uq.edu.au/searchpages/HumanGO:0005634.shtml
Set type: cellular component
Association: protein-cellular component associations by sequence similarity to localization sequences
Measurement: association by computational motif search

Genes, continued:
MON1A, CRYBB3, BRIX1, PLAGL2, SYBU, IRS3P, TRIM66, BCL3, PIH1D1, ARHGAP12, ZNF818P, SKOR1, RUSC1, RPL23AP53, CBFB, CNGB1, SPOUT1, BLOC1S6, EIF4A1, CMTM1, SPACA7, EIF2AK2, MEIS2, ZNF48, ZNF468,
LINC02694, KCNG1, RBSN, LIMK1, ZMAT2, DDX17, ZNG1C, TCF12, ADAP1, PABPC5, NOSIP, ZNF77, PEX39, FCRLA, ZNF295-AS1, NR1D2, ZNF280B, LCP2, PER1, TLR9, ARRDC1-AS1, WDR74, KLHL33, RBMX, PDS5B,
UBXN1, INPP5F, CIMIP4, SACK1C, SYNDIG1L, TPD52, USP38, RPTN, RASGRF2, USF2, EIF4A2P4, HNRNPA1P12, INVS, CTU2, ZNF502, MEN1, BUD23, NHP2, TERF2, ST18, ANKRD54, WIZ, POLQ, SNRPE, FUS,
OGFRL1, SLMAP, FAM120A, CDKL1, TRIM35, BATF, NSMF, PALD1, CASZ1, DEAF1, FOXN4, NYAP1, LRRC23, ZNF414, APBB1, TBC1D5, MEX3A, POLR2C, RAD54B, NACA3P, ZFYVE26, MEGF6, HIC1, IRF9, IPO13,
ZNRF3, DCAF16, SDCCAG8, UBE2V1, NBPF4, HECA, SRSF1, KRT73, RTL4, MORN1, TTF1, PEF1, LINC02145, SH3TC1, JHY, FCF1, TADA3, KLC3, EXOC3L4, CAPN10, LGALS4, ZNF658, ERCC5, CC2D1B, ZNF510,
RNF144B, OTX1, SLC24A4, TENT4B, TP73, GDAP2, LUC7L, PIK3R1, ZIC1, CABP2, CGAS, C14orf180, ELF2, COL20A1, ZNF681, C1orf198, HMGB1, LILRA3, XPNPEP1, MKRN2, SRRM2, PER2, RPP21, SYN3, ZFAND4,
ZNF500, OBSCN, H1-7, SH3BGRL2, TIFA, SPANXN4, NR2C2, PDPK2P, TBX3, ZBTB25, C20orf144, CERK, ATXN2L, KANK1, PHLPP2, PHOX2B, KIF6, C19orf47, CDK20, STX17-AS1, IGF2-AS, PRR22, CTNNBIP1, KLF11, LOC729078,
ZNF526, SNUPN, PALB2, H2BC18, SMYD5, CRIP3, CYTOR, ATAT1, UCKL1-AS1, MED12, ARHGEF40, SYT5, RSPO4, FAM193B, TBC1D7, ZNF285, CROCCP2, LCOR, HAUS1, CKAP4, SSU72, ZNF611, C3orf70, PNKD, LINC00485,
ABI1, LNP1, IGSF10, RXRG, NOM1, LINC01260, SMARCE1, ZNF546, PAOX, ZNF141, ASB9, DUX1, PLCD1, SNAPC4, RBM3, CCDC40, NABP1, RGS14, KGD4, PCNT, SMIM23, CDC42SE1, ZNF367, POLR2L, MED25,
ZNF283, LHX3, CRACD, OLIG1, VMO1, FAM193A, RFX2, FOXD2, AGAP2, TFEC, PLCE1, BIRC6, ZSCAN32, PPP1R13L, ZNF311, CXXC5, SSX6P, BOD1L1, HDX, CD74, SNRPF, PLEKHA1, CABLES2, TRIM74, LOC642441,
DSCAML1, SEC31A, SON, SLAMF9, LINC00208, H2BC5, TF, NFKBID, WASHC2A, ABCB4, MAGED4, MPRIP, PXN, SAMD13, SMG7, PPP1R12B, THRSP, SERF1B, RGS16, CBY1, GPSM1, ZNF207, GAGE1, HEG1, SMIM5,
BCR, KCNQ1DN, PPP1R21, NEIL3, FOXQ1, ATR, EXD3, IRF4, SH3BP1, CCNL2, LSM12, SLC4A3, EIF3A, TOP2B, LUC7L3, SRRM1P1, PML, ICE2P2, MYCNOS, MLF1, MIR1915HG, TBC1D10B, MYO6, KIAA1614, TSSC4,
PSIP1, CDV3, FOXP3, PLCB4, CPAP, AMMECR1L, TIAM2, SMPD4, STIP1, BARHL1, TERF1P2, SSBP4, REV3L, TLK1, POLD3, OLFML2A, CSPG5, GYPC, PRR18, ANKRD40, ZNF227, DNAJC4, ZNF79, SYAP1, RXRB,
CREBRF, CCHCR1, PGPEP1L, ZNF576, MSX2, TINF2, HOXB5, MUC5B, ZNF17, USP30, GIT1, ZNF124, LRRC36, APBA3, SNRPB2, CENPA, CLNS1A, BAG3, ZNF605, GTF2A2, TSPAN10, NDNF, ILRUN, CAND2, RC3H1,
TTC4, ZNF714, CLOCK, FOXN1, IRS2, ATG7, TMEM200B, LOC285697, KLF2, INPP5J, TXNDC5, ZC3H12A, RNF40, MS4A1, LARP1BP3, CFAP52, CNTROB, LRRC7, LY6S-AS1, NCOA3, RBM12B-AS1, ANK3, PPP1R3A, PRPF40B, HNRNPF,
CYSTM1, CEP72, PLEKHG2, LOC646903, CARD14, PTGES3, FGD4, RSL24D1P11, ZNF485, INSYN1, ZDBF2, ZNF583, SOX11, VMAC, PARP2, PPP1R12A, RAB15, RPL37AP8, TMX2, COP1P1, LOC654342, ZNF589, CARD11, DSCR4, KANSL1-AS1,
MAST1, DMD, PTPRN, ZNF138, NCOA7, URGCP, ZNF682, CDKN2B, TAF12, SSH2, ZBTB6, AMPD3, HSP90AA1, ZNF575, VIRMA, MTMR9, NR6A1, PLEKHB1, PASK, KCMF1, YPEL4, ZNF236, ST13, SACK1G, STAG3,
SRGAP2, RPP38-DT, GATA3, BTF3L4P2, CCDC154, ATG13, CPLANE2, TBX6, RNF19B, LOC645598, FOXJ2, CCDC89, ARHGEF16, PRDM13, ZC3HAV1, CHCHD7, CDRT15L2, H2AC7, TEPSIN, ZSCAN16, FLJ36848, FAM168A, SPHKAP, HIF1A, APBB1IP,
MAP3K7, IRX4, CCNT1, HYPK, MARCHF11, SETD3, ZBTB12, XIRP1, LOC442465, SAMD4B, RNF32, DEPDC5, ELOCP3, TRIR, RCC2, SP140L, TPD52L1, CSRNP1, EYA1, CCAR1, CC2D2A, ATOH8, SPEG, NEDD9, LOC642204,
MSI2, SDAD1, ZSWIM4, TMSB4X, RFPL3, PARP12, LINC00474, AMOTL1, EDRF1, UBA5, NR1I2, ZNF385B, SEPTIN4, ZSCAN5DP, LOC645937, NECAP1, SPDYA, UBE2Z, RTL1, MAPK8IP2, RAP1GAP2, PDE4D, SSH3, MAMLD1, MYH9,
LIMD2, SERTAD3, NSUN6, PPFIBP2, KIAA1191, PYCR3, HOXB2, FOXD4L3, FAM90A13, ARHGEF28, PPP1R15A, MAGED1, VPS37D, TSC22D2, SSR4P1, PHLDA2, FAM219B, E2F3, EPB41L4B, MAGEB1, SPMIP11, SMIM13, RBM11, RTBDN, CDC6,
MAPK8IP1, SH3BGR, CDIP1, GSN-AS1, SMC3, ZKSCAN7, GTF2H3, MATR3, NUP93, CARNMT1, XPA, NBPF22P, NFYA, GMEB1, USP31, ZNF890P, RNF138, ATRIP, POLR3B, HAP1, HES1, TSPYL1, KDM5A, NEXN, ZNF354A,
ATP5ME, LOC390937, TBL2, MRGPRG-AS1, UBE2Q1, HNRNPA1P4, ZC3H12D, FIGNL1, KRTAP5-1, C12orf43, FRMD6, EGR2, WBP11, KATNA1, CAPRIN1, HMG20B, NUP107, RSF1, CNOT3, H2BC14, ZNF716, CADPS2, TRAPPC13, SUPT3H, BHLHE22,
INSC, EIF2AK4, INPP5E, SAXO4, FRMD5, TARDBP, IER5L, HOXB1, AIRIM, SPICE1, GPSM3, DMRT3, MED17, CCDC9, ADAT1, MTREX, C5orf22, GAGE6, RBBP8, IRF7, DOK2, KCP, GINS2, BTBD10, GLIDR,
ATG14, H2AC19, RNF111, UBXN7, CCDC12, SPMAP2, GTF2H4, FHOD3, FOXH1, ATF4P3, SYT14, ZNF93, CBFA2T3, KIF27, C18orf54, SOX1, CCDC120, SLF1, SAP30BP, RNF208, FCAMR, RTN1, FOXD4L1, ZNF804A, ERICH1,
ANXA11, MTMR3, ZNF792, SEMA6A, C10orf71, CLIC6, CKS2, FBXL6, TIGD4, TNS3, PHF10, SP1, NXF2, LINC-PINT, FAM149A, POLR2A, UBR7, BNC1, MYO19, LOC644172, DHX36, OCIAD2, EIF2AK1, POMZP3, RICTOR,
PPP1R12C, BCAS3, RBM4B, LANCL3, SF3B1, C19orf67, KMT2C, CDK12, CNTRL, SRRM1, TSLIG2, ANKRD13B, RFTN1, GNL3, NINL, SGSM1, SEC24D, ZNF346, NHERF1, LYPD1, ARVCF, TBP, KCTD17, ZNF260, GPBP1,
HECTD1, CAPZA3, PDLIM7, HSFX2, RALGPS2, THYN1, TNFSF13, SACK1F, OTUD1, RASGRF1, RPGR, SCRT2, IL11RA, DPF1, HHCM, ZBTB9, CHD5, SYTL4, MRE11, INTS6L, ZNF395, TXNRD3, HSPB7, FLJ32154, TRIB3,
AFAP1L1, PDXP, HDAC2, ANKS1A, PWWP2B, PABPC1P13, COX6B2, LOC651714, SYT7, EFCAB6, PIWIL1, LKAAEAR1, HMG20A, SSB, DDX6, PLCH2, TRAFD1, SEC16B, ZCCHC8, DMRT1, CFAP161, ELL3, ATXN7L1, REX1BD, ZNF296,
SNIP1, LEO1, ZNF541, PTPN18, ZNF830, ZRSR2, ARHGAP27, DBP, PRRC2A, UBP1, MED13, DCAF4, PFDN4, PARP3, UBA3, MAZ, CCNB3, ADGRA1, GATAD2A, BRWD1, MPHOSPH9, ARX, TP53, CIMAP1A, NOTCH4,
WNK4, NUP210, SKP2, FOXA3, CSDE1, LHX9, CTNNBL1, LINC01620, CCDC34, TGIF2LX, TCAP, RUFY1, ZNF671, SPAG7, RB1, RBM17, RNPS1, NOTCH2NLA, TRIM5, FEM1A, SIK1, ANKRD53, KDM4D, ALX4, DAB2,
OPTN, DMRTB1, CCDC33, GSC2, MNDA, ULK2, RNF11, EVI5L, TMPRSS13, ZNF684, ZNF396, TASOR, LOC441259, ITGB1BP2, LIG3, ADAD2, GRAMD2B, LRIF1, GUCA1A, BBX, H1-6, CALY, PLEKHG6, C8orf58, C15orf32,
PMS2P12, WDR33, SEC24C, BMP2KL, LOC388553, ZBTB20, RAPGEF6, LPIN3, WDR37, REN, TBC1D8, SHPRH, TRIP6, C3orf22, SNRPB, CIART, ZRANB3, DAB2IP, UBA6, CIMAP1C, GCH1, PHF7, WDR59, PUS3, TEX55,
RASAL3, ZCCHC2, MPPE1, BEND7, MGAT5B, TRIM22, METTL16, ANKFN1, NEURL4, ARHGEF34P, TUT7, H3C15, ZNF197, PSMA7, SPCS2, KIF18B, ELMOD3, ULK3, FRYL, ZNF552, FRG1BP, ZNF358, PHF5A, KIR3DX1, NET1,
ACAP3, SP8, KXD1, ERICH3, CLIP4, HDAC3, SIM1, LHX4, RPS26P11, MOCS3, KCNG4, ZNG1A, NR1D1, FSCB, YIF1A, HLTF, ANXA2, CEP350, ANKRD65, CCDC106, HNRNPL, PLIN5, ZNF462, MRPS21, LSM8,
TSC22D1, TMEM125, RNF38, KRT76, FLJ40039, HPS1, DYNC2I1, C22orf42, ANKZF1, LDLRAD4, THOC1, ANXA6, LOC440864, HMGB3P27, YJEFN3, ZNF624, FBXO9, ACTMAP, C1orf115, FXR2, TP53I11, FAM90A10, FAM90A27P, PAPOLA, VPS13D,
NCOR1, LANCL2, RPS8P4, NSA2, TFAP2D, KIF2C, MLXIPL, C1orf167, HOXA13, ZNF669, SARM1, COMMD4, SIX3, SAMD15, KDF1, CROCCP3, BTBD7, ELK1P1, ROBO4, XPOT, ZNF644, TRAPPC12, TIMM50, OSBP2, SGO2,
PRRG3, HDAC4, COA3, SOX8, ASAP3, MORF4L1, C9orf152, RBM5, GPATCH4, GOLGA8A, TET1P1, ZNF423, ZMIZ1, FAM47B, SNHG5, VRK3, NUPR1, ZC3H6, LOC643896, ZNF326, H2BC21, POM121L10P, EGLN1, MTMR8, SGIP1,
NFKBIZ, JPT1, LMO1, PRKY, AFTPH, ESX1, AHCTF1, CUL9, ADAMTS1, STIM2, BAD, VEGFA, CAMK2N2, CAAP1, PTPN20CP, CWC15, USP17L7, U2SURP, SCART1, KRABD3, ZNF274, MEAF6, UBASH3A, DISP2, LOC440386,
GREP1, SNAPC1, EHMT1, TOX3, KIF26A, KRT8P47, PRR11, ZNF384, LOC646736, EXOC4, ODAD3, LIMD1, CAVIN2, MAP7D2, WBP4, SPATS2, UBAP1, ZNF662, EVX2, MAFA, NSD2, GCM2, ASPSCR1, ALYREF, RAD50,
YY1, BACH2, NBN, CABYR, CDK18, FSD1, NF2, SRPK3, RNF2, GSX2, TASOR2, ACAD9, HIP1, LINC02914, TRMT44, AIF1, LIMD1-AS1, KIF1A, GDNF, POU1F1, NGLY1, MBD3L4, HFE, ASMTL, CDC42EP2,
ANO2, PAF1, ZNF280A, TEX44, ZNF397, RNPC3, HDAC7, ZNF763, H2BC12, NEIL2, H3-4, ARHGAP25, ZNF343, KRTAP5-9, PRRC1, HOXA6, RAD23B, GLI3, CCND1, SMAD6, ANKRD17, NPM3, LOC101929876, ANKRD13C-DT, IGKV1OR-3,
RPA2, THAP7, POLR2G, ARID3B, NEK11, FATE1, PLEKHG4B, IKZF3, WBP2, MAP10, DLX3, VEZF1, HMGB1P1, ZNF232, RAG2, RBM41, REL, PRR23C, COL4A6, SSX2IP, CCDC159, ATAD3A, IFT38, TRIB1, PPHLN1,
PNRC1, SPIRE1, GAB1, UBOX5, POLR1E, H2BC11, ZNF622, USH1G, RIOX2, C2orf68, MAEA, EYA4, H1-2, ZNF331, NUDCD2, FOXP2, BNC2, TULP1, BCRP1, LHX6, ASIC3, LRSAM1, CCDC174, MEX3D, ZNF221,
DLEC1, ZNF683, PPP1R10, PRR13P1, TOX4, HABP4, NBPF3, GAB3, UBQLN4, MARCHF4, C10orf62, KRT18P48, ZFP36L2, LMOD2, CRK, PAX1, ZBTB17, MYLK, SNAP47, ISX, BSPRY, PPM1L, ARHGAP6, MAP3K9, ERBIN,
CTBP2, NXF3, RTCA, CHMP4C, ZNF165, UIMC1, REPS1, GAGE13, ETV3L, ZNF444, MAPK1IP1L, APBA1, RGS13, SP7, DAZ1, GIT2, RNF207, LTV1, CMTR2, ZSCAN25, PP2D1, WDFY3-AS2, SRPK2, KIAA0930, LY6G5B,
SFR1, WASHC2C, POU4F3, MARCHF2, RNF212, POLR2H, METAP1, TIAM1, ENTHD1, PALM2AKAP2, TNIP3, MXD4, FAM124A, MAPT, HMGN5, TET2, ZNF322, CIMAP2, NAA30, ZFAS1, MAFK, SUSD1, RSPH6A, ZNF567, DUSP28,
DMBX1, NCOA4, NEUROG3, ZSCAN22, GDA, PRDM15, RSBN1, PPP1R11, FKBP10, PSPC1P1, LOC388780, R3HCC1, EXOSC9, CDK2AP1, FMNL3, NKAPD1, PLEKHO1, INTS3, GTF2F2, DIP2A, ZNF213, LOC391405, ZNFX1, CSAG1, PRKCZ,
SCP2D1-AS1, MYPOP, PNLDC1, PHACTR3, PABIR2, PPAN, ZNF689, TRIM43B, DNAH8, EFCAB14, H3-7, SUPT7L, RAVER1, DDHD1, TPR, NPM1P32, LOC401052, CENPB, TFEB, HNRNPC, EWSR1, ZFAND5, ARNT2, POLD4, RGL4,
RAPGEF2, TRIM41, NSUN3, ZFTA, LUC7L2, IRF5, NBPF12, XAGE2, RGS17, GPATCH1, ZMYM4, CDK5RAP2, ZFP42, ZNF648, EHMT2, LCA5, SETD5, TFAP2A, ZFP64, IRX1, TOR1AIP2, ICE1, IL32, WAC, SEC23IP,
H2AC12, SPANXN3, RTL9, PRAM1, PABPC1, LOC100653049, LAMTOR1, SHLD1, PARD3B, NOL12, FOXA1, PRKD2, LOC645481, PPM1A, PDLIM5, DDX11, SLC25A42, EIF4A2, ZNF813, CDK5R2, LPIN2, GOLGA7B, SIN3B, RUVBL2, SH2B3,
GPATCH8, EDARADD, DUSP11, JUNB, CDKN1C, SKP1, CDX2, STAM, STK10, CFAP99, DLX1, ATP6V1G2, LOC644357, PVT1, MAGEA10, AKNA, SH2D6, FTO, CCDC14, NR0B2, C1DP3, LMOD3, KIF5C, ANXA4, ZSCAN20,
TERF2IP, DUSP1, KIFC3, DRICH1, HOXA1, GATA5, CHERP, LOC399815, XAB2, SCYL1, PLCB3, CBLL2, RPL7L1, ZNF767P, CATSPERT, SSX5, TMEM237, NUTM2D, REXO1L3P, CD248, ANKRD26, LINC00898, COL6A4P1, COL12A1, KAT8,
WDR70, DNTTIP1, UBN2, PAXBP1, PLEKHA2, MIPEPP3, POU4F2, TAF9B, LIN28A, ZBTB37, CAMKK2, CYLC1, C2CD3, RFPL1, CRIP2, KIF17, PCNP, PHC3, ACBD5, SPATA20, PAK3, POC1A, HAPSTR1, TWIST1, MAP9,
ZNF585A, STRN4, RFX3, TAF4B, RLF, RBMY1D, R3HDM2, PPM1E, SRGAP1, CRYBG2, NFKBIE, TSR3, RBPMS, FLJ45721, SHROOM3, CECR2, ZBTB41, WWTR1, NCKAP5, NFIX, MON1B, MAP3K4, FOXO4, LOC645262, ZSCAN9,
PPFIA3, POLK, TDG, ZBTB11, GCSAML, ZNF532, NOC3L, PERM1, ABHD17AP3, YEATS4, LTBP4, NR4A2, APLN, HMX2, ERI1, PAPOLG, GRAPL, DOC2B, PRX, RAD21, DNALI1, ZNF784, WRNIP1, MBD3L1, POLR1B,
MYOZ2, DGCR8, CCBE1, TNNI2, PLEKHH1, XRN1, POGZ, UTP23, UBXN2B, ARHGAP9, DNAJB5, FAM120AOS, NSUN5P1, LBX2, IRS4, MYCBPAP, LOC646066, C8orf33, PFDN2, LNX1, IBA57-DT, BANF1, SH2D7, C5orf24, ZNF860,
PKNOX2, SCML1, ZFP28, BARHL2, PDZRN3, RNF141, KCTD11, LOC644504, PHC1, ZMYM5, TOX2, H1-8, USP17L4, PLEKHG1, ZNF607, CHAMP1, SP140, FOXJ1, C9orf78, GRIP2, BAIAP2, ZNF200, BRCA1, WDR62, AFF4,
TUBA4A, KCNRG, SPANXD, ZIC3, TBL1XR1, EPC2, UPF2, ZNF302, KRT9, MYPN, FAM168B, ZNF511, ZNF2, DBF4, PTPN23, PPP1R1A, FHL2, TUBGCP6, SHKBP1, UNC80, KLC4, TENM2, BAZ2B, MGA, TPO,
STRBP, MAGEC1, ESPL1, ZNF629, TRIOBP, ZNF512B, NECAB3, PARP10, FBF1, NOTCH3, H2BC15, NUP35, GABPA, LOC653541, LCA5L, TNKS, CEBPA, TNNT3, LOC643381, ROPN1, DGKD, TCP11, SAP30L, KLHL21, LINC00710,
HSFY1, ATF6, LINC03124, TP53BP1, YBX3P1, CNOT8, RPL29, VPS37C, HLF, MAP6, GNL2, BFSP1, RPL17P39, HEXIM1, TAGAP, MORF4L2, IGSF9, MECP2, EIF4G1, LINC00452, RAD51AP1, IRX3, MATCAP2, WDR83, SYCP1,
EVI5, KIN, IFRD2, LOC255187, PSMA4, LINC00693, PSD3, MYC, SORBS1, RASSF1, RPF1, ZNF287, TWIST2, ZNF415, FAM66E, SHOC2, ZNF304, LANCL1, MAML1, FANCE, THAP9, ZBED3, TRIM40, RASGEF1C, TEKT4,
FBXL18, NUP62, RAB3IL1, HES3, RGS2, FSIP2, KMT5A, POLR1G, MLX, GTF2E2, SALL3, HMGA2, ASCL2, IP6K1, E2F5, TBX21, DLG3, NUGGC, TESK2, ZNF678, ZNF20, ZNF449, PDZD7, KRT10, FOXI2,
VSX1, CT45A1, MZF1, EIF2B4, TEX22, MSL3, DENND4B, PPARG, FLJ45482, CAVIN3, ARHGEF10L, BAALC, C1orf174, CCDC92, ZFP69B, FAM90A25P, SNRNP27, PFDN1, TBC1D30, ZNF445, C11orf97, F11R, NOPCHAP1, SDC3, PTPN7,
ARHGAP19, SHD, ATXN7L2, ZNF804B, USP54, CACNA1B, CHEK2, THAP4, PGRMC2, CEBPD, MAFG, CDC37P2, SLC2A4RG, NOP9, SRSF12, CLASRP, H2AZ1, PDE4DIP, ZNF578, C13orf42, PKIG, PITX1, XPO1, FBXO31, PRDM10,
FYTTD1, TCEA1, PTGES3P3, HDAC9, FHDC1, FAM133A, CASS4, FAM3B, LOC391343, LINC02899, KDM5B, PLCH1, TMEM44, USP17L24, ERCC6L2-AS1, PRDM11, TRPM2, MTM1, LINC01144, GTF2IRD2B, CNKSR3, PPCS, DENND5B, CDK14, C10orf88,
FSAF1, CFAP77, ZNF506, DOK3, DLGAP4, AGAP6, KLF4, MACF1, RPS6KA1, LINC00174, H2BC1, CCNF, POU2F3, SPG11, N4BP2, PPP1R13B, POU5F1P3, TRARG1, EXOSC4, OSBPL11, RIIAD1, RAD51, MPLKIP, TRIM43, MBNL3,
NPHP3, RPL7, HMGB1P26, MCM2, SACK1H, DBF4B, UQCC2, PRKAG2, NICOL1, LETM2, CYLC2, CRTAC1, PSMC3IP, FAM110D, GLI1, POLA2, PSMB10, MAGEB18, DCLK2, PPM1F, FAF2, BSDC1, STMN1, FAAP20, CREM,
CTDSPL, PTH, RAB11FIP3, PRDM4, PCGF2, LINC00310, KAT7, DCAF4L1, LRRD1, LOC653303, LINC00997, FBXO36, C17orf75, C1orf35, ESS2, DHCR7, MARCHF10, PRR5-ARHGAP8, ARID5B, TEAD4, TRMT2A, DDX54, PBX1, APC2, PTPN13,
H2AC21, LOC644838, SPATA6, IWS1, ZNF41, CENATAC, MTFR2, PABIR1, FBXL14, ZSCAN1, TTBK1, HOMER3, BRSK1, TBC1D3C, ZNF675, KIF15, ZNF407-AS1, SH3BP2, LSM6, KRT78, PIAS2, NCOA6, SS18L1, RNF216, SPATA8,
PLD1, GMNN, SUB1, TRIM31, USP10, FAM220BP, ZNF620, LAGE3, ASH2L, TANC2, CEP295, CORO2A, PHF24, FAM227A, RAD18, CRTC1, MYBL2, LOC441204, NKX2-1, LOC440895, STOX1, NOB1, KMT5B, CARF, CDCA3,
H3-3A, PRR35, L3MBTL2, RANBP2, TET1, HMGN2P7, RELA, POLR1HASP, POTEH, TNS4, CBX4, NFYC, GEMIN5, ZFP92, C6orf132, TP63, HNF4A, RSRC1, DAZ3, ABLIM1, RBAK, POLR3F, AGO3, NFE2L3, THAP12,
ZNF626, MIR3667HG, HES2, BOLL, MYO15A, ZNF211, NKX2-3, LOC642776, MICALL2, ARL16, CCNA1, POLE3, ANXA13, ANKRD20A8P, TCEA2, ALK, TAF7L, GRIPAP1, TIGD1, ID2B, METTL15, PLEKHM3, PARP8, PYHIN1, ZFAND3,
ZKSCAN8P1, RPL35P5, STRIP1, MYB, TRIM28, ZNF827, CDADC1, COMMD5, RPL7AP30, JAZF1, RPL26P30, CDC45, MLF2, ATP8A1, TTC39A, LINC03041, ZC3H18, LOC643072, PRKACB, CAMSAP2, CEP78, CEP83, CCSAP, MTOR, COL5A2,
C4orf46, DNMT1, EHF, PINX1, PPP6R1, ANXA8, NUP85, RNF167, AK7, ZNF846, DCAF11, ANKRD31, NOP58, RHOXF2, RABL6, SH3D19, BRDT, LOC401957, MYBBP1A, ACIN1, SQSTM1, POLR2J3, NEURL3, XIRP2, PROSER2,
LORICRIN, CIRSR, SREK1, TRDMT1, CCDC125, SMCR8, PSME3IP1, FLJ20518, LINC00471, ZCCHC10, TMC6, TXLNB, PARD3, DPH2, WRN, WHAMM, IQGAP2, POU2F2, SNRNP25, JUND, STAU1, ZNF460, LY6K, DAAM2, DND1,
EP400, ZNF446, ARID5A, NACAD, PUF60, PLEKHA7, YBX3, COL25A1, CGGBP1, ALKBH2, POU3F2, NSFL1C, ZNF75D, ZNF692, GFM1, ZBTB7B, PCED1A, KLHDC7B, DNAJC11, SUN1, ZBTB4, ZNF615, TPX2, MEX3B, EZH1,
KRT71, MCM4, NRGN, CRYGD, CDK4, AGBL3, ZNF439, HR, H2AB2, HP1BP3, UBN1, JUN, NFE2L2, FBXL8, ZNF768, CSAG2, TRIML1, SP4, TMEM134, ZNF451, VSX2, NR1H3, C5orf47, TRIM14, NHLH2,
RBM4, MINK1, FBXO11, ZNF593, PHACTR2, CORO7, CDRT15, FKBP8, RAD54L, MCIDAS, ARHGAP22, PCM1, SIRT6, H2BC26, PAGE1, MKRN1, ZNF354C, TBX22, CCNE2, ANXA7, FIGN, FAM186A, METTL1, ARHGEF19, ZNF184,
NR1H4, U2AF1L4, KDM7A, VSIG8, PABPN1L, TGIF1, TRIM67, LOC643888, SUDS3, FOXN3, PIK3C2B, GARIN3, BRMS1, RPL36P5, APOBR, PRDM1, ZNF562, WDR88, BLOC1S4, DHRS13, LOC441601, KDM6A, FLYWCH2, FBXL22, SUPT20HL2,
BRWD3, ZNF467, IRAK1, ERCC6L, SRA1, SBNO2, DYRK1A, TLE5, ANK1, POU2AF3, NKAPL, ANKRD11, IFT54, KMT2A, TNFRSF6B, ZNF23, PCNX3, PES1, PIK3R2, SPIC, ADARB1, PMEPA1, LINC01120, HNRNPUL2, ZAP70,
GRIA4, MTMR11, ZNF746, ZNF34, PHETA1, NUAK2, SLAIN1, KCNH2, CPT1C, TBC1D2, ADAT3, ZSWIM8, ATRX, RBMY1B, MSGN1, AKT1S1, CREB5, C2CD4C, GON4L, HROB, PPP4R2, CHMP1B, IGF2BP3, SH2D5, TNRC6B,
DONSON, FBXW5, KANK4, LNPK, C2orf80, LOC643520, MYCBP2, COL15A1, KIF23, SPRR1B, ZFX, SRI, SMC1A, CBX3P2, SYTL2, LGALS3, GAPVD1, ONECUT1, YRDC, SCEL, TMCO4, PTMA, KCTD2, SYT16, INAVA,
E2F2, MED27, LOC392145, TRIM7, MICAL3, DUX4L8, LINC00303, FRAT1, BEND2, WDR44, ZSCAN18, RIMS1, SF1, NOSTRIN, FBXW9, H1-10, SAMD4A, NANOG, TLN1, ZNF850, DLC1, LOC151174, KRT77, OSBPL5, HSPG2,
ANKRD35, YAF2, ZNF707, SETBP1, FAM199X, FYRD1, H1-4, NOL8, ELK4, CEACAM16, SPMIP3, RP9, FAM90A24, TTC9C, BCAR3, KHSRP, MEIS1, PAXX, MEFV, FRMPD2, RTKN, FAM107B, COMMD6, BCL6, CKAP5,
RBL1, HELZ2, KLF15, PPP4R1, TAF7, NUDT11, WIPF3, ZC3H13, FAM90A14, CCNJL, TBC1D22A-AS1, TMEM184A, CNOT1, EBF4, LOC642355, FAM219A, LSM11, GCFC2, BICC1, WWOX, ABLIM3, HDGF, PXYLP1, TCP10L2, PRPF31,
TBC1D26, DRAP1, CCDC93, ZNF442, SOBP, REC8, PPP1R3F, PSD4, PPP1R2B, PHF20, SOX15, SPAG9, SIMC1, MXI1, LOC439994, KDM4B, SMG8, H4C16, CHP2, NFAT5, MPHOSPH10, LINC00900, C3orf49, SCAF4, PHF11,
RETREG1, SMARCAL1, PHF19, MAP7D1, BCORP1, TBCC, TAL1, ARL14EPL, EIF4E2, ZNF706, KHDC4, FOXN2, AHNAK2, RGPD4, FOXG1, EEF1AKMT2, BTBD8, FOXB2, TMEM200C, MTDH, CLASP2, SAC3D1, ZNF705CP, DDX4, ZNF512,
CLUH, NUDT8, ANKRD9, ZSCAN31, HMGN1P38, HOXA7, PKN2, DNAJC19, CCDC13, TARBP2, IL17RD, C17orf78, IGBP1C, IQCK, CD2BP2, DDX51, FLJ38576, FRMD1, FLJ36840, SSBP2, RAI2, TNFRSF13C, HSPBP1, RRP9, MTA3,
MPP2, GARIN5B, ZNF587, POLE2, CRACR2A, KBTBD11, SNRPN, RBCK1, MAP1LC3BP1, THOC2, LOC285095, KIAA1755, UPF3A, LMX1A, PHF21A, ZNF823, COL9A2, JPT2, CYTIP, ZNF540, ISY1-RAB43, TEAD1, LOC442572, DDX12P, BSX,
LRRC73, DSCR8, C19orf25, RRM2, FOXC2, LINC00865, MYSM1, KLHDC8B, EZHIP, CACNA1G, SUGP1, TBCB, ZNF709, RBMS2, E2F1, LSM14A, SPATA25, SPTY2D1, LOC441528, AMZ1, ZFC3H1, H3P44, GPALPP1, HUNK, HOXC6,
C16orf46, TRIM17, PITX2, ZEB1, MEPCE, DCBLD1, SNRNP200, OVOL2, TANK, NDUFV3, ZNF517, TOMM22P3, CEP170P1, POTED, TSGA10IP, FRMPD4, LONRF2, SMNDC1, NLRX1, TDRD3, PPARD, ELOC, NDFIP2, NUFIP1, CEP85L,
ANKRD16, KRI1, HSPA12B, CFAP107, LOC391746, FLI1, ENTREP3, PAX9, RBM34, AR, ZBTB21, PLIN3, TRIM71, TTC36, OAS1, ZNF721, CCND2, GLIS3-AS1, ZNF711, JPH1, ITSN2, ZIM3, FTH1P19, NFIL3, ARHGAP45,
FEZF2, CIMAP3, C22orf23, RTL6, ZNF610, RWDD4P2, ZNF185, FRS2, CIROZ, LOC644656, BRIP1, ZC4H2, DNAI7, KHDRBS1, SZRD1, ING3, TRAF6, TIGD6, RING1, FMNL1, CCDC169, CNTF, RNF39, TLX2, PROX1,
FIRRE, SBK2, PIF1, USP17L8, WDR20, CABLES1, PHLDB1, NUBPL, EIF4G2, NAV1, DIP2C-AS1, ZNF619, ZNHIT2, PHLPP1, POM121, LGALS12, SMAP1, PKP3, HIRA, AK5, LUZP4, SPATA31D4, TNRC18, NPAP1, ZBTB48,
DOCK7, COMMD2, SART3, PGGT1BP1, ZKSCAN8, SPCS2P4, HCFC1, SPANXA2-OT1, DHX38, ATF2, DGKZ, MRPL42, HDAC11, RAPGEF5, ZNF148, TSPY2, CASC3, FCHO1, FOXM1, FOXD4, ARAF, U2AF2, ORC6, RBM25, KRT74
